Organism: Danio rerio
Source: FishEnrichr library Phenotype GeneRIF Predicted zscore
Set type: genes predicted for the term from their co-expression with genes already linked to it

Genes (51):
clstn1, appb, mul2, glra1, elocb, cacng2a, scube1, ndrg4, ldb2a, vamp2, avpr1ab, kcnip3b, kif1b, appa, gap43, scn8aa, eno2, stmn4, snap25a, hsp70.3, pcdh15a, pou3f2b, draxina, cplx2a, hsp90aa1.2,
zeb2b, nxph1, chodl, nrarpb, en1a, gdnfa, chn1, en2a, smad9, ptmaa, galr2b, nsfa, cacna1ab, cntn1b, lef1, lmx1bb, asic4a, crhb, zbtb33, adarb1a, abrab, pdcd4b, mbpa, npas4l, chd5,
shox2

Set: medulla oblongata
